inosine biosynthetic process
Gallus gallus, Gene Ontology annotations

The chemical reactions and pathways resulting in the formation of inosine, hypoxanthine riboside, a nucleoside found free but not in combination in nucleic acids except in the anticodons of some tRNAs.

Identifier: GO:0046103
Synonyms: inosine anabolism; inosine biosynthesis; inosine formation; inosine synthesis
Parent terms: is a inosine metabolic process; is a purine ribonucleoside biosynthetic process
Aspect: biological process
Evidence codes: IBA biological aspect of ancestor; ISS sequence or structural similarity

Genes annotated directly (3):
- ADA (adenosine deaminase): involved in, IBA; ISS
- ADAL (adenosine deaminase like): involved in, IBA
- CECR1 (cat eye syndrome chromosome region, candidate 1): involved in, IBA
